# TRPS1 (transcriptional repressor GATA binding 1)

Organism: Homo sapiens
Source: ChEA3 tissue library, breast
Content: genes co-expressed with the factor in samples of this tissue

Co-expressed genes (299):
ARFGEF1, MED13L, ASH1L, ZBTB41, NF1, PBX1, PHC3, TTC3, PATJ, RALGAPA1, ZNF736, TMEM268, CEP350, SPG11, PRLR, MAP3K1, SERTAD4, VPS13D, MRTFB, MON2, LRBA, VCPIP1, USP54, ARID2, TULP4,
TBL1XR1, VAV3, ERBB3, RABEP1, DDX17, ZNF460, GRHL2, UBN2, VPS8, PTGER3, PCDHA3, ZNF33A, ZNF680, FMN1, SP1, NEBL, TDRD5, MAGI3, STRBP, ZNF552, SUDS3, RHOT1, DMXL1, CTNND1, NOTCH2NLA,
GRPR, MPP7, ZNF652, ARHGAP35, CBX5, ALMS1, SPTLC2, EPM2AIP1, HAPSTR1, MCCC1, HERC1, DNAH14, BNIPL, ARFGEF2, KLHL11, CCDC6, CTPS2, AP000769.1, TGFB3, PGR, ZDHHC21, ARHGEF38, HEATR5B, NCOA2, PRR14L,
ZBTB37, SLC39A9, ZBTB44, DLG2, ETNK1, ZNF24, HIPK3, TTC14, USF3, FNIP1, MTRNR2L11, TAOK1, FBXW2, RP11-680E19.2, RNF169, SMG1, SLC40A1, XRN1, DYRK1A, YTHDF3, WAPL, NPEPPS, TTC17, MGA, MYEF2,
GAB1, VPS13C, BLTP1, LURAP1L, TP53BP1, ZNF518A, ZNF252P, DICER1, ARHGAP32, NCAM2, MFN1, ZKSCAN1, RNF13, ACAP2, TMEM254, SNX13, VPS13B, MTRNR2L8, ERI2, KCTD3, ZC3H11A, ZFX, UBXN2B, PCDHB8, ZNF260,
TTC39A, LIG3, WDR26, TTC6, LRIG1, WDFY3, CLMN, PTBP3, PHF20L1, DNALI1, RABGAP1, FNBP1L, ATR, CDK5RAP2, ZNF407, RO60, BICRAL, INO80D, IQANK1, CIPC, ACOX1, SORL1, HIVEP1, HELZ, TASOR2,
ESRP1, ZNF107, ERBB4, RBM12B, SPICE1, BIRC6, PGCKA1, CERS6, COPB2, ADAR, MTCL2, ZNF84, HUWE1, ZNF207, KIAA0232, POGZ, POLI, ZMYND11, NSUN7, ZNF138, IQCE, ATG2B, ITPR2, WWC3, LATS1,
GATAD2B, GOLGA1, ZBED6, HOXC10, FRS2, KDM5B, BRWD1, KCNK2, PAK2, PPP4R4, RPS29P22, PCDHA1, RELCH, SLC39A11, SERPINA6, PPP1R9A, WNK1, RAB18, PCDHB17P, PPM1H, SMG1P1, EXPH5, SNX27, ANKRD17, LRRC37A2,
CRNKL1, VPS41, ZNF148, DHTKD1, USP34, RP11-1023L17.1, POMK, LDLRAD4, DLG3, ATF7IP, TET1, ZNF623, KANSL1, PHF3, SHANK2, EMP2, KLHL24, ARHGEF12, BLTP3B, AFTPH, ZFP62, TMEM135, ENAH, DENND11, UHMK1,
SETX, ZNF33B, ZNF43, VPS45, HACD3, SCYL2, PDCD4, TSPAN13, KMT5B, YY1AP1, ZMYM4, DIP2B, ZNF727, ELL3, CEP192, ABCA3, LMBRD2, KLHDC10, REEP5, NCOA1, NUDT12, PPP6R3, TC2N, CANT1, CREB3L4,
CPSF6, VEZF1, CDK13, CPEB4, ZNF451, PCM1, RAB11FIP4, RNF152, DCAF8, SMG1P3, ARFGEF3, ATAD2B, ALDH6A1, ANKHD1, ATOSA, ZNF641, MYO9A, RALGPS1, AMZ1, MDM4, NSD1, PREPL, NFIA, ARID1B, PANK3,
USP30, RAB25, NEK11, NFIB, HLTF, ZNF92, ZNF91, RTP1, FYTTD1, ZMYM2, USP6NL, ZNF587B, LNPEP, CTD-2046J7.1, TRPV6, PIK3CA, GK5, SYNE2, MAP6D1, ICA1, NAALADL2, TRIM60P18, MKLN1, ELAPOR1
